# positive regulation of cell activation

Organism: Homo sapiens
Source: Harmonizome dataset GO Biological Process Annotations 2025
Set type: biological process
Association: gene-biological process associations from curated gene annotations
Measurement: association by literature curation

Any process that activates or increases the frequency, rate or extent of activation. (Gene Ontology, GO_0050867)

Genes (19):
APP, CAPN3, FLNA, GP1BA, GP1BB, GP5, GP9, JAK2, LILRA2, LILRA5, PEAR1, PLA2G4A, PLEK, RPS6KA1, SELENOP, SOX15, SVEP1, TLR4, TTBK1

Link: http://amigo.geneontology.org/amigo/term/GO:0050867
